LINC00314 (Homo sapiens): relations recorded in MSigDB transcription factor motif sets

LINC00314 has its expression controlled by BPTF; FOXA1; FOXA2; FOXI1; FOXO4; HSF1; IRF1; LHX3; MECOM; NF1; PITX2; RUNX1; RUNX2; STAT4; STAT5B; STAT6; VDR; VSX1.